# negative regulation of plasminogen activation

Organism: Mus musculus
Source: Gene Ontology annotations
Aspect: biological process
Evidence codes: IBA biological aspect of ancestor; IEA electronic annotation; IMP mutant phenotype; ISO sequence orthology; NAS non-traceable author statement

Any process that decreases the rate, frequency or extent of plasminogen activation. Plasminogen activation is the process in which plasminogen is processed to plasmin.

Genes annotated directly (8):
- Cpb2 (carboxypeptidase B2): involved in, ISO
- Ctsz (cathepsin Z): involved in, IEA; ISO
- Plat (plasminogen activator, tissue): involved in, NAS PMID:8508955
- Plau (plasminogen activator, urokinase): involved in, NAS PMID:8508955
- Serpine1 (serine (or cysteine) peptidase inhibitor, clade E, member 1): involved in, IMP PMID:19855083; NAS PMID:8508955; IBA; IEA; 1 more
- Serpine2 (serine (or cysteine) peptidase inhibitor, clade E, member 2): involved in, IMP PMID:19855083; IBA; IEA; ISO
- Serpinf2 (serine (or cysteine) peptidase inhibitor, clade F, member 2): involved in, IEA; ISO
- Thbs1 (thrombospondin 1): involved in, ISO

Complexes and other annotated entities (2):
- uPA-PAI-1 complex: involved in, NAS PMID:8508955
- tPA-PAI-1 complex: involved in, NAS PMID:8508955

Identifier: GO:0010757
Parent terms: is a regulation of plasminogen activation; is a negative regulation of protein processing
Regulates: negatively regulates plasminogen activation
